Organism: Drosophila melanogaster
Source: Alliance of Genome Resources curated wild-type expression

Genes expressed here (2):
- Gpa2 (Glycoprotein hormone alpha 2): (wandering third instar larval stage, RNA in situ) PMID:21118692
- Gpb5 (Glycoprotein hormone beta 5): (wandering third instar larval stage, RNA in situ) PMID:21118692; (wandering third instar larval stage, in situ reporter) PMID:21118692

Structure: larval GPA2/GPB5 neuron of the ventral nerve cord
A larval neuron that expresses GPA2/GPB5 (FBgn0261386 and FBgn0063368) and that is located in the ventral nerve cord ganglion. There are 4 pairs of bilateral neurons in the first 4 abdominal neuromeres. The axons of these neurons leave the neuropil via the segmental nerves and innervate abdominal muscles.
Identifier: FBbt:00110880
Synonyms: larval Gpa2/Gpb5 neuron
Parent terms: is a abdominal neuron; is a larval abdominal segmental nerve neuron; is a larval efferent neuron; is a larval neurosecretory neuron; is a larval peptidergic neuron; is a GPA2/GPB5 neuron
